# FUS (FUS DNA/RNA binding protein)

Organism: Homo sapiens
Source: TransmiR v3, ChIP-seq

Level 1: binding at a predicted promoter (42):
- hsa-mir-1302-3
- hsa-mir-2467
- hsa-mir-6724-1
- hsa-mir-663a
- hsa-mir-92a-1
- hsa-mir-10401
- hsa-mir-4276
- hsa-mir-12136
- hsa-mir-18a
- hsa-mir-19b-1
- hsa-mir-301b
- hsa-mir-3178
- hsa-mir-6724-3
- hsa-mir-8065
- hsa-mir-130b
- hsa-mir-1302-2
- hsa-mir-219a-1
- hsa-mir-10396b
- hsa-mir-3960
- hsa-mir-10396a
- hsa-mir-6859-2
- hsa-mir-4672
- hsa-mir-3648-1
- hsa-mir-4304
- hsa-mir-6724-2
- hsa-mir-2861
- hsa-mir-19a
- hsa-mir-4441
- hsa-mir-6787
- hsa-mir-150
- hsa-mir-1301
- hsa-mir-126
- hsa-mir-20a
- hsa-mir-1234
- hsa-mir-1302-10
- hsa-mir-6724-4
- hsa-mir-1200
- hsa-mir-17
- hsa-mir-6125
- hsa-mir-3648-2
- hsa-mir-4489
- hsa-mir-4440

Level 2: binding at a promoter supported by high-throughput data (37):
- hsa-mir-5000
- hsa-mir-6866
- hsa-mir-3179-4
- hsa-mir-6717
- hsa-mir-647
- hsa-mir-937
- hsa-mir-1292
- hsa-mir-4777
- hsa-mir-4786
- hsa-mir-6847
- hsa-mir-591
- hsa-mir-4651
- hsa-mir-1908
- hsa-mir-6778
- hsa-mir-1914
- hsa-mir-6865
- hsa-mir-762
- hsa-mir-4326
- hsa-mir-6864
- hsa-mir-103a-2
- hsa-mir-1825
- hsa-mir-3680-1
- hsa-mir-6849
- hsa-mir-4485
- hsa-mir-3132
- hsa-mir-3179-1
- hsa-mir-4512
- hsa-mir-146a
- hsa-mir-6859-3
- hsa-mir-4315-1
- hsa-mir-3142
- hsa-mir-3177
- hsa-mir-6869
- hsa-mir-5695
- hsa-mir-939
- hsa-mir-6859-1
- hsa-mir-1302-11
